Organism: Homo sapiens
Source: Harmonizome dataset GO Molecular Function Annotations 2015
Set type: molecular function

Genes (39):
TRIM32, CTSC, TMEM43, AXIN1, PTH1R, ACVR2A, NHERF1, TTN, CCL5, MDH2, PCSK9, TCP10L, SAMD11, MALT1, DYRK1A, RSAD2, VAMP2, ADAM8, AGA, ACHE, ZSWIM2, NKX3-1, SPTBN5, LDB1, BCL10,
L1CAM, ZNF639, RYR2, DVL2, CNTN2, ATXN1, SLC2A1, TNFAIP3, ZNF496, SYP, TMEM190, CTSH, CCDC88C, SVIP

Set: protein self-association
Interacting selectively and non-covalently with a domain within the same polypeptide. (Gene Ontology, GO_0043621)
Link: http://amigo.geneontology.org/amigo/term/GO:0043621
